Organism: Homo sapiens
Source: Harmonizome dataset TargetScan Predicted Nonconserved microRNA Targets
Set type: microRNA
Association: target gene-microRNA associations predicted using nonconserved miRNA seed sequences
Measurement: association by computational motif search

Genes (735):
TRIM55, PKLR, DUSP10, ZMYND11, SIGLEC11, ARHGAP35, DYNLT2, MORN2, MAGEE1, FUT2, F13B, SLC35D4, MTERF3, OGN, CCDC59, IPO7, TONSL, KIF20B, AICDA, HACD1, MRPL39, HSCB, RRH, DSC2, ATP5MG,
HELQ, KLF9, MLPH, RNFT1, COL4A6, RPL22L1, IGFL1, DMGDH, DHX58, TRAPPC2, FGFR1OP2, CCDC107, ABCG2, KRABD4, MOGAT1, HFM1, RTN4RL1, CDV3, TNFRSF11B, RIGI, COX18, STOML3, SLC35E3, TPR, SDHA,
ZNF658, IL2RA, FRMPD4, COPB1, LRRIQ4, EIF1AY, CLCN4, PDLIM5, MSL2, SYBU, DDX28, SEMA4D, ANTXR2, SPACA4, RTCA, ZNF431, SCN11A, MAGOH, HOXD8, SLC22A15, NTAQ1, LMAN2, SLC66A1LP, ST7, ZSCAN4,
HHAT, AGTPBP1, PLCXD1, FBXO6, DGAT2, TRABD2A, SPAST, MED30, EEF1A1, LZTFL1, PTGFR, RTN1, NUP133, APRG1, LARP6, ODR4, ANKRD34C, CNTN1, RNF180, AK9, CD300C, LRPPRC, POP1, CROT, BRAF,
SH3GL3, DEFB106A, RDH11, MOXD1, ZFP37, CA2, USP38, SLAIN2, DPM1, NARS1, AKAP4, KCTD9, C8orf76, KCNMB1, AGR3, GLYATL3, PPFIA1, ZKSCAN8, DEFB106B, SLC25A48, IVD, ARHGAP25, UGGT2, SDHB, PPDPFL,
KLHL9, DCUN1D5, MALT1, CHAD, NUP50, LRRC66, PAXIP1, RBM41, ATP10A, HRNR, TPI1, SLC1A1, NUP107, SPATA12, PDHA1, CCDC102A, CARM1, RMND1, DYNLT5, CLEC1A, IL1B, HS2ST1, C4orf36, DYM, WASF1,
RPAIN, IQGAP2, PLAC8, BRD8, DIPK1B, KHNYN, RPAP1, ZHX1-C8orf76, LSMEM1, EXOC3L4, PPIE, RBM47, SLC35E2B, LAP3, OPN1MW2, RNF103-CHMP3, DTNA, C9orf57, OPN1LW, C9orf85, RARRES1, HPS5, DCAF11, SLC35E2A, SPTAN1,
CHMP3, EPS15, C22orf39, GPRASP1, PGLYRP4, PRPF38B, FASTKD3, ALG6, NAPEPLD, CA12, STX11, PCDHAC1, PCDHAC2, WWC1, OTX1, ZNF57, PCDHA4, PCDHA11, PCDHA7, PCDHA5, TMPRSS11B, ERVMER34-1, PCDHA8, ZNF10, PCDHA10,
SWT1, PCDHA13, LZTR1, PCDHA2, PCDHA12, PCDHA3, DPF2, PCDHA1, PCDHA6, PCDHA9, RAB29, IL22, TP53AIP1, EVA1C, KLK12, ZMYM2, PIGL, SIX2, BBS5, COPA, GNG12, FAM13A, TXNDC17, XPO7, CTBS,
FRAS1, ZNF528, SNAP91, RHCE, TM4SF18, PRMT2, ATP6V0D2, RCN1, CFAP97, CAPN14, ZNF479, SLC46A3, RBM4B, COX20, AWAT1, AREL1, CD58, ZFY, ZNF334, KLRC4, SEC22A, DDN, PCSK6, CPLX3, PKD1L2,
LARP1B, ZNF175, FBXO36, AOPEP, ATAD1, MAP3K20, SEPTIN9, LDHAL6B, FAM169BP, DIP2A, ZNF304, TMBIM1, SRBD1, FAHD1, POLI, DAZL, DHRSX, CPLX4, COTL1, N4BP2, PCDHB2, OPN1MW, BDH2, FCGR1BP, PRDM1,
FAM135A, EPYC, APLF, ZNF655, NR5A2, USP44, NPNT, PAK5, PUS7L, NUP62, PSIP1, ZNF180, SLC26A4, FBXL2, FGFBP3, TRAM1L1, MRPS25, ARL14EP, RAB9A, SH3PXD2B, HDHD5, PDHX, ANKRD13C, TSHR, PARP3,
DTX4, BEND6, PCMTD2, NOL8, DZIP1, RTF1, SCG2, SLC16A14, MED17, DUXA, KRT80, KLF15, ZIC4, SLU7, ZFAND5, TMLHE, G2E3, AGA, TMEM126B, ATG4C, IFT80, PTER, GRAMD2A, ENPP6, WDR31,
PRPF39, ZNF696, FGF1, LRIG1, ZNF540, TBCK, NECTIN1, HBP1, DISC1, SYNPO2, TAF2, POLK, MIS18A, NPHS1, FAM50B, TP53BP1, CFAP210, ARB2A, GLT6D1, CAPS2, UGT2B4, CCDC14, CFAP161, MPG, CDC40,
PABPC4L, PSMC2, ZNF471, SH3BP5, AGPAT5, CDKN1A, ITGA6, H2BC5, ZBTB1, MARS2, SP100, GREB1, SPATA31D4, FAM227A, HMGN5, IL6, IDO2, ANKRD1, AGR2, PCDH7, MAGEE2, CIBAR1, UBE2D1, DUSP23, POC1B,
RREB1, HIF3A, TMT1A, ATP6V1H, GOLGA6L10, KLRG1, CCPG1, TRMT10A, CCRL2, PHLDA2, MDC1, KLHDC2, GRPR, MAMDC2, ITSN1, NEGR1, PHF8, EVC2, DPEP2, UGCG, ECHDC1, ACKR4, DCDC1, TSC22D1, TPK1,
SYNDIG1L, TNFAIP3, CNOT6, ODF2L, ADGRE1, SPOCK3, FGA, ADTRP, LMO7, ZNF85, ZNF80, ZNF675, PNMA2, TNFRSF19, AGL, EEA1, VMA21, FXN, F2R, TCP11L2, TXLNGY, ICMT, SUN2, CCDC68, C7orf57,
GTPBP3, METTL2A, ALKAL2, GORASP1, DDX31, PAPOLB, MPP7, KIAA0825, CENPE, IRAK1BP1, ZNF227, ANKS1B, GAD2, DPP4, P2RY13, RPL35A, IKBIP, CAPN9, CLDN15, RPL32, EIF3A, ANO2, JCHAIN, B3GALNT1, GLMN,
YWHAH, ARPP19, BEND2, SETD3, VPS13C, CBR1, TBC1D3C, TBC1D3F, IFI44L, ETV4, SERPINB3, AS3MT, VEPH1, FGL1, ZNF117, USP20, CDH9, ZNF112, RUMY1, CSRP3, ATP6V1D, TBCE, GTSE1, MBNL3, TXK,
MTM1, GAN, SYT4, PHF19, EGLN1, PITX3, ACAA2, ERLIN1, AUH, GPR87, ZNF716, CLIP1, FABP5, ANKRA2, CXCL11, ACP1, POU2F3, SYT11, FANCF, PAH, ROCK1, ZNF280A, WDR17, MCM6, GKN2,
JUN, SMYD1, CTNNAL1, HSD3B1, RNF115, ASB2, OTUD6B, NOX4, AARSD1, TBC1D3B, MAP9, MRPL34, TMEM185B, TMEM38B, FCER1A, DNAL4, TUBE1, CYP1A2, KIN, SERPINB4, SLC25A16, GBP4, PCDHB13, ACADSB, FECH,
COMMD2, ZFP42, NSA2, MYH11, ABCB5, ZBTB8A, COG6, EIF2A, MYO18B, ANAPC5, KLF17, SAFB2, COLGALT1, ZNF587B, UBE2C, HIPK1, FNDC1, A1BG, ZNF320, GCM1, COXFA4, TECRL, EDNRB, CMBL, ZNF713,
CT62, HINFP, TRIQK, CALML3, LRCH2, SPACA1, ITIH5, MAST4, GCSAM, TNMD, PTX3, ZBTB26, RIOK2, CLIC6, RUSF1, NCMAP, C15orf32, ZBTB11, VAMP7, ZFR2, HNRNPH3, ZNF718, MAX, PRSS22, ARL5A,
KIF11, CFAP95, RUMY2, MPPE1, BATF, ANKRD34B, MYH9, FBLIM1, INTS8, C9orf43, DYNC1I1, ADH7, MRPS30, CD86, MRM2, PENK, PIN4, TNFRSF9, AASDHPPT, RUMY4, HDHD2, EPB41L5, PATJ, TTC8, FCHO2,
ABCC9, DNAJC6, ZCCHC8, ZNF782, IFT74, ENTPD4, HDAC8, ADO, ZBTB41, CCAR1, VTA1, TMEM267, FAM153B, FFAR3, MS4A7, SERPINB11, UAP1, PLP2, LRRC34, LARP7, LSM5, CTTNBP2, NQO1, PPM1A, METTL2B,
TP63, PNPLA8, BTLA, SOSTDC1, CYP39A1, ENGASE, GPAA1, SPCS1, ZNF480, DKK3, FGF2, ZNF565, PSMD1, LXN, USP25, ALG13, UGGT1, ZNF559-ZNF177, CISD1, ST18, TOMM7, SKIC3, HLA-G, RNF149, DYDC1,
CYFIP2, HAT1, B3GALT1, RUNX1, ZNF425, MPZL3, CD55, ZNF177, TMED9, C12orf71, TMPO, CCDC179, CHCT1, SPHAR, S100P, PIR, PRSS16, FAM120B, SCPEP1, SEMA3E, ZNF814, TRPC4, RBBP9, RABL3, BICD2,
RRAS, ANGPTL7, ELOVL5, CFAP92, NFKB1, FRG2C, AMN1, PAK2, XG, FNBP4, GLRX3, GIT2, OCIAD1, CYP27C1, GCNT1, PTPRC, ZNF816-ZNF321P, ETNPPL, PDCD7, SELENOF, SGMS1, ITPRID2, EXOC1, OAS3, PANX1,
FOXM1, ZNF789, OBSL1, CDC50B, GNG10, DNAJC25-GNG10, CAAP1, AKAP7, RGS1, TXNRD3, CNTROB, MAP7D3, PDLIM1, CTSS, PKP2, AKTIP, TDRD10, RAD51AP1, DAAM1, COQ7, ANXA4, ANXA3, EPGN, DNAJC27, PTGS2,
ZNF333, TPP2, ZNF136, USP45, FRG2, PRKCI, NCOA6, SYDE2, IL1RAP, CEP97

Gene list: hsa-miR-4729
Link: http://www.targetscan.org/cgi-bin/targetscan/vert_70/targetscan.cgi?mirg=hsa-miR-4729
